microRNA set: Central Nervous System Diseases
Species: Mus musculus
Database: miEAA, miRWalk Diseases mature

microRNAs (1):
mmu-miR-134-5p
